GO term: L-alanine:2-oxoglutarate transaminase activity
Species: Schizosaccharomyces pombe
Database: Gene Ontology annotations
Description: Catalysis of the reaction: L-alanine + 2-oxoglutarate = pyruvate + L-glutamate.
Identifier: GO:0004021
Synonyms: L-alanine:2-oxoglutarate aminotransferase activity
Parent terms: is a L-alanine:oxo-acid transaminase activity
Aspect: molecular function
Evidence codes: IEA electronic annotation; ISS sequence or structural similarity

Genes annotated directly (1):
- alt1 (alanine aminotransferase Alt1): enables, IEA; ISS
